rb1
Homo sapiens, Harmonizome dataset GeneRIF Biological Term Annotations

retinoblastoma 1. The protein encoded by this gene is a negative regulator of the cell cycle and was the first tumor suppressor gene found. The encoded protein also stabilizes constitutive heterochromatin to maintain the overall chromatin structure. The active, hypophosphorylated form of the protein binds transcription factor E2F1. Defects in this gene are a cause of childhood cancer retinoblastoma (RB), bladder cancer, and osteogenic sarcoma. [provided by RefSeq, Jul 2008] (NCBI Entrez Gene Database, 5925)

Set type: biological term
Association: gene-biological term associations from literature-supported statements describing functions of genes
Measurement: association by literature curation

Genes (42):
LIMD1, CDKN2A, RB1, PIK3CA, RBL2, PTEN, CDKN1B, RBL1, CDH1, TBX2, MRE11, MIRLET7A1, CDKN2B, CCND2, HUS1, HLX, CDK8, BRAF, TP53, CDK4, MDM2, PPP1R26P1, CCND1, CDK6, PER2,
MGMT, NFE2L2, E2F1, PPM1D, MIR106A, AGO2, SMYD2, MYCN, CDKN1A, KEAP1, GADD45A, PRMT5, RB1CC1, BRCA1, ESR1, MIR215, KMT2D
